Organism: Homo sapiens
Source: miEAA, NPInter precursor

microRNAs (2):
- hsa-mir-191
- hsa-mir-98

microRNA set: ABCC10
